# sphinganine-1-phosphate biosynthetic process

Organism: Macaca mulatta
Source: Gene Ontology annotations
Aspect: biological process
Evidence codes: IBA biological aspect of ancestor; IEA electronic annotation

The chemical reactions and pathways resulting in the formation of sphinganine-1-phosphate, the phosphorylated derivative of D-erythro-2-amino-1,3-octadecanediol.

Genes annotated directly (1):
- SPHK2 (sphingosine kinase 2): involved in, IBA; IEA

Identifier: GO:0006669
Synonyms: dihydrosphingosine-1-phosphate biosynthesis; dihydrosphingosine-1-phosphate biosynthetic process; sphinganine-1-phosphate anabolism; sphinganine-1-phosphate biosynthesis; sphinganine-1-phosphate formation; sphinganine-1-phosphate synthesis
Parent terms: is a sphinganine-1-phosphate metabolic process; is a phospholipid biosynthetic process; is a sphingolipid biosynthetic process
